Gene set: gastrulation with mouth forming second
Species: Homo sapiens
Database: Harmonizome dataset GO Biological Process Annotations
Description: A gastrulation process in which the initial invagination becomes the anus and the mouth forms second. (Gene Ontology, GO_0001702)
Link: http://amigo.geneontology.org/amigo/term/GO:0001702
Set type: biological process
Association: gene-biological process associations from curated gene annotations
Measurement: association by literature curation

Genes (21):
ACVR1, ACVR2A, ACVR2B, AMOT, CHRD, CTNNB1, DACT1, FRS2, GATA4, LDB1, LHX1, LRP5, LRP6, NAT8B, NSD1, PLPP3, RNF2, SMAD4, TENM4, UGDH, ZBTB17
